aminobutyraldehyde dehydrogenase (NAD+) activity
Arabidopsis thaliana, Gene Ontology annotations

Catalysis of the reaction: 4-aminobutanal + NAD+ + H2O = 4-aminobutanoate + NADH + 2 H+.

Identifier: GO:0019145
Parent terms: is a aldehyde dehydrogenase (NAD+) activity
Aspect: molecular function
Evidence codes: EXP inferred from experiment; IBA biological aspect of ancestor; IDA direct assay; IEA electronic annotation

Genes annotated directly (2):
- ALDH10A9 (aldehyde dehydrogenase 10A9): enables, EXP PMID:21053011; IDA PMID:27725774; EXP PMID:32845293; IEA; 1 more
- ALDH10A8 (aldehyde dehydrogenase 10A8): enables, IDA PMID:27725774; EXP PMID:32845293; IEA; IBA
